cyclase regulator activity
Homo sapiens, Harmonizome dataset GO Molecular Function Annotations 2015

Modulates the activity of an enzyme that catalyzes a ring closure reaction. (Gene Ontology, GO_0010851)

Link: http://amigo.geneontology.org/amigo/term/GO:0010851
Set type: molecular function

Genes (9):
- GUCA2B (guanylate cyclase activator 2B)
- GUCA1A (guanylate cyclase activator 1A)
- GRM7 (glutamate metabotropic receptor 7)
- NHERF4 (NHERF family PDZ scaffold protein 4)
- GUCA1C (guanylate cyclase activator 1C)
- GUCA2A (guanylate cyclase activator 2A)
- GUCA1B (guanylate cyclase activator 1B)
- RCVRN (recoverin)
- RUNDC3A (RUN domain containing 3A)
